Organism: Homo sapiens
Source: Enrichr library OMIM Expanded
Set type: genes associated with a disease
Resource: http://www.omim.org/downloads

Genes (85):
ADCY1, ADCY2, ADCY5, ADORA2A, ADRB2, AHR, AIP, AKAP13, APC, ARHGEF4, ARNT, ATP7A, AXIN2, BUB1, CAV1, CAV3, CCND1, CDK1, CDX2, CEBPA, CGA, CREB1, CREBBP, CRHR1, CSNK2A1,
CSNK2A2, CTBP1, CTNNB1, CXCR2, DRD1, DRD2, EGFR, EP300, FOS, FUS, GIPC1, GNAI2, GNAQ, GNAS, GTF2B, HDAC2, HMGA2, HNF1A, HNF1B, HNF4A, HSP90AA1, IGF1R, IQGAP1, JAK1, JAK2,
KPNA2, LHB, LHCGR, MEN1, NCOR2, NFKB1, NHERF1, NR2F1, OPRD1, PIK3R1, PLAG1, PLEKHG5, POU2F1, PPARA, PPP2CA, PRKACA, PTGIR, PTK2, PTPN13, PTPRK, PTPRU, RELA, RGS18, SMAD1, SMAR,
SMN1, STAT3, TFAP2A, THRA, TRPV4, TSHB, TSHR, UBA1, VAPB, VIPR1

Set: spinal muscular atrophy
